microRNA set: Dcbld1
Species: Mus musculus
Database: miEAA, miRTarBase mature

microRNAs (1):
- mmu-miR-124-3p
